Organism: Homo sapiens
Source: DisGeNET, all sources
Class: Disease or Syndrome

Score 0.3 or more (4):
- KRT16 (keratin 16)
- KRT6A (keratin 6A)
- KRT6B (keratin 6B)
- KRT17 (keratin 17)

Score below 0.1, mostly text-mined (4):
- GCG (glucagon)
- INS (insulin)
- EHMT1 (euchromatic histone lysine methyltransferase 1)
- ZGLP1 (zinc finger GATA like protein 1)

Disease: Pachyonychia Congenita, Jadassohn Lewandowsky Type
UMLS: C1706595
